Rhombencephalosynapsis
Homo sapiens, Human Phenotype Ontology gene annotations

Rhombencephalosynapsis is a rare brain malformation defined by midline fusion of the cerebellar hemispheres with partial or complete loss of the intervening vermis.

Identifier: HP:0031913
Parent terms: is a Abnormal cerebellum morphology

Genes with this phenotype in their diseases (16):
- CDON (cell adhesion associated, oncogene regulated): Septopreoptic holoprosencephaly (ORPHA:280195, occasional)
- CRIPTO (cripto, EGF-CFC family member): Septopreoptic holoprosencephaly (ORPHA:280195, occasional)
- DISP1 (dispatched RND transporter family member 1): Septopreoptic holoprosencephaly (ORPHA:280195, occasional)
- DLL1 (delta like canonical Notch ligand 1): Septopreoptic holoprosencephaly (ORPHA:280195, occasional)
- EXOC2 (exocyst complex component 2): neurodevelopmental disorder with dysmorphic facies and cerebellar hypoplasia (OMIM:619306, 1/3)
- FGF8 (fibroblast growth factor 8): Septopreoptic holoprosencephaly (ORPHA:280195, occasional)
- FOXH1 (forkhead box H1): Septopreoptic holoprosencephaly (ORPHA:280195, occasional)
- GAS1 (growth arrest specific 1): Septopreoptic holoprosencephaly (ORPHA:280195, occasional)
- GLI2 (GLI family zinc finger 2): Septopreoptic holoprosencephaly (ORPHA:280195, occasional)
- NODAL (nodal growth differentiation factor): Septopreoptic holoprosencephaly (ORPHA:280195, occasional)
- PTCH1 (patched 1): Septopreoptic holoprosencephaly (ORPHA:280195, occasional)
- SHH (sonic hedgehog signaling molecule): Septopreoptic holoprosencephaly (ORPHA:280195, occasional)
- SIX3 (SIX homeobox 3): Septopreoptic holoprosencephaly (ORPHA:280195, occasional)
- STIL (STIL centriolar assembly protein): Septopreoptic holoprosencephaly (ORPHA:280195, occasional)
- TGIF1 (TGFB induced factor homeobox 1): Septopreoptic holoprosencephaly (ORPHA:280195, occasional)
- ZIC2 (Zic family zinc finger 2): Septopreoptic holoprosencephaly (ORPHA:280195, occasional)
